Gene list: MIF Role in Cholesteatoma
Species: Homo sapiens
Database: Enrichr library Elsevier Pathway Collection
Set type: genes taking part in a curated pathway
Resource: http://www.transgene.ru/disease-pathways/

Genes (27):
AKT1, RXRA, RAP1A, MAP2K2, CXCR4, PLCB1, JAK2, MMP9, MAPK1, MAP2K1, MMP3, NFKBIA, GNAI2, LGALS8, SRC, MIF, RARB, PDPK1, CD44, CBL, NR4A2, STAT3, JUN, CXCR2, MAPK3,
LGALS3, BRAF
